# ZNF79 (zinc finger protein 79)

Organism: Homo sapiens
Source: ChEA3 tissue library, upper GI
Content: genes co-expressed with the factor in samples of this tissue

Co-expressed genes (300):
RP11-723O4.6, AC003989.3, GPR179, AC090804.1, GPR21, RP11-101E5.7, PHB1P10, RP11-804H8.5, HNF4GP1, AC091654.7, SLC23A1, GARIN6, RPL36P18, HSPE1P9, RPS15P5, COX6CP17, LFNG, RAD21L1, AC006461.2, OVCH1, FBXO46, SDHA, RP11-152F13.10, CUX2, AEN,
SYBU, OTOGL, HM13, SLC7A4, B3GNT2, SCN2A, OR6M1, RGPD3, ME1, IQSEC3, CHD8, F7, SCGN, RPL23AP96, STX7, ZNF137P, PIWIL3, DPF3, BTBD8, RPS23P2, RNF126, SCN1B, SLC16A1, SLC29A1, TMEM121B,
OTUD7A, ACTG1P20, HNRNPA1P21, EPHB1, FBXL19, VPS18, TBC1D2, RPS6KA4, KRT8P3, ARSL, LRRTM2, MYO5A, TRIM63, VCP, SETP20, SLC8A2, CAPN1, RP11-681N23.1, CCDC71, FBP2, ETFRF1, NME1-NME2, RP13-39P12.2, AK4, ESS2,
FKBP1C, BEND7, SNRNP200, TPD52L2, CNR1, PFKP, GJC2, ASPHD1, NUDT4B, NUDT4P2, MAPK8IP1, P4HB, UGT1A6, MAZ, DYNC1H1, YWHAQ, TRIM67, GPR75, ATP2B2, EEF1DP2, ATXN2L, PTK2B, HELZ2, DLG5, MARS1,
KCNJ5-AS1, CS, TUBA4A, ACTG1P1, SLC38A1, AP000619.5, ASB12, IWS1, YWHAB, ISY1-RAB43, RP4-612C19.1, LLNLF-176F2.1, UBQLN1, GAREM1, SPR, DIRAS3, ANKRD18B, SENP3-EIF4A1, ASS1P12, ANKRD52, RP11-835E18.4, TVP23C-CDRT4, DHCR24, KCNJ4, DAMA-236L13.20,
ITGB4, FURIN, UTP4, TPTE, LEMD3, SPTLC1, GTF2H3, PLPPR2, ADORA1, RP4-633I8.3, RP11-190G13.4, SNTA1, NPB, MAFA, TXNP3, MTSS2, LOXL4, RP4-700A9.1, GALNT2, GCN1, PHB1P9, AHCY, KBTBD4, RANGAP1, PKDREJ,
MYBBP1A, RP11-278L15.6, ALPK2, CARD11, RPTOR, DIAPH1, ERVFRD-1, ZNF410, ASAP2, USP10, RP11-651P23.4, RP11-277B15.1, RP11-115L11.1, ATP2A2, SCD, ANXA8, BNC1, ZNF77, GRK6, GDI2, ZFY, DHRS13, SPTAN1, MOB2, CYP51A1,
ARHGDIA, ADRA1B, PRDX1, EIF4G1, GTF2IP14, CLPB, HNRNPA1P35, ZFAT, GPS1, TFRC, AL034550.1, CDC42EP3, POM121, FAM53A, RPL23AP81, PRDX1P1, SRCAP, ULBP3, MYLK2, AC104308.2, GALNT14, ASNS, RP11-488L18.4, GLUD1, ALDH18A1,
ITGA6, RP4-730K3.3, GNA11, TP53TG5, NUP210, SAPCD2, COCH, IGLV5-52, KIFC3, ARHGEF18, TSSK5P, RCC2, USB1, RAPH1, EHD4, GARS1, HCG4, CCNYL1, GTF2I, RP11-61N20.3, LMTK2, GPRC5D, NACC1, ARPP21, ULBP2,
NEFL, CARM1, SLCO4A1, PLEC, ADRM1, PCNPP1, SREBF2, PLBD2, DFFBP1, GANAB, ITGA3, TSSK6, RP11-274B21.4, GYS1, HCAR3, ILRUN, MBOAT1, RAPGEF1, NECAB3, MYH9, MSN, AGRN, PSMD11, TUBA1B, RCAN3,
ST13P3, RP4-669L17.8, HIF1A, RP11-266L9.4, VAX2, IRAK1, HCG4P7, PDIA3, IARS2, ST13P4, TUBBP10, NUTM2G, SENP3, JAG1, VDR, RP11-429A20.2, NUP188, SLC25A22, OXCT2, RP11-62J1.3, CCDC74B, GOLGA2P7, SYT4, AL589743.1, API5,
CDH3, RP11-262H14.5, GOLGA2P10, MYO1E, NARS1, ENTPD6, ALG1L9P, UBQLN4P1, COL17A1, AURKC, IARS1, IRF6, PCDHGA11, NSMF, LRRN4, RCC1, RP11-500M8.7, DLST, VPS37B, RP11-598P20.3, IQGAP1, RUSF1, ZNF768, FASN, GRHL2
